Organism: Canis lupus familiaris
Source: Gene Ontology annotations
Aspect: biological process
Evidence codes: IBA biological aspect of ancestor; IEA electronic annotation; ISS sequence or structural similarity

Genes annotated directly (1):
- TPP1 (tripeptidyl peptidase 1): involved in, IEA; ISS PMID:14609438

Genes annotated directly: involved in, IBA; IEA (7):
ANPEP, CPQ, ENPEP, ERAP1, LVRN, NPEPPS, TRHDE

Genes annotated directly: involved in, IEA (6):
IDE, ADAMTS13, LTA4H, LNPEP, CPA4, ACE

Further genes annotated to more specific terms (1):
CTSH

GO term: peptide catabolic process
The chemical reactions and pathways resulting in the breakdown of peptides, compounds of 2 or more (but usually less than 100) amino acids where the alpha carboxyl group of one is bound to the alpha amino group of another.
Identifier: GO:0043171
Synonyms: peptide breakdown; peptide catabolism; peptide degradation
Parent terms: is a peptide metabolic process; is a catabolic process
Child terms with annotated genes: neuropeptide catabolic process (2)
